# Scn2b

Organism: Rattus norvegicus
Source: miEAA, miRTarBase mature

microRNAs (1):
- rno-miR-7a-5p
